Organism: Homo sapiens
Source: miEAA, NPInter mature

microRNAs (10):
hsa-miR-140-3p hsa-miR-320b hsa-miR-876-5p hsa-miR-4429 hsa-miR-493-5p hsa-miR-3167 hsa-miR-3064-3p hsa-miR-320c hsa-miR-9-5p hsa-miR-320d

microRNA set: RP11-109P14.9
